Organism: Homo sapiens
Source: Enrichr library DisGeNET
Set type: genes associated with a disease
Resource: https://www.disgenet.org

Genes (35):
- CALCA (calcitonin related polypeptide alpha)
- CCKBR (cholecystokinin B receptor)
- CDKN1B (cyclin dependent kinase inhibitor 1B)
- CEACAM5 (CEA cell adhesion molecule 5)
- DOCK11 (dedicator of cytokinesis 11)
- EGFR (epidermal growth factor receptor)
- ELK1 (ETS transcription factor ELK1)
- ESR2 (estrogen receptor 2)
- FLT1 (fms related receptor tyrosine kinase 1)
- FOS (Fos proto-oncogene, AP-1 transcription factor subunit)
- GDNF (glial cell derived neurotrophic factor)
- GLS (glutaminase)
- HNRNPA3 (heterogeneous nuclear ribonucleoprotein A3)
- HNRNPA3P1 (heterogeneous nuclear ribonucleoprotein A3 pseudogene 1)
- HRAS (HRas proto-oncogene, GTPase)
- IL31RA (interleukin 31 receptor A)
- KCNH4 (potassium voltage-gated channel subfamily H member 4)
- KCNH8 (potassium voltage-gated channel subfamily H member 8)
- KIT (KIT proto-oncogene, receptor tyrosine kinase)
- MAPK3 (mitogen-activated protein kinase 3)
- MCAT (malonyl-CoA-acyl carrier protein transacylase)
- MCPH1 (microcephalin 1)
- MIR21 (microRNA 21)
- MT1A (metallothionein 1A)
- NTRK1 (neurotrophic receptor tyrosine kinase 1)
- OSMR (oncostatin M receptor)
- PRLR (prolactin receptor)
- PSG5 (pregnancy specific beta-1-glycoprotein 5)
- RET (ret proto-oncogene)
- RYK (receptor like tyrosine kinase)
- SLC16A1 (solute carrier family 16 member 1)
- SLC5A5 (solute carrier family 5 member 5)
- STAT3 (signal transducer and activator of transcription 3)
- TGFA (transforming growth factor alpha)
- VEGFA (vascular endothelial growth factor A)

Gene list: Familial medullary thyroid carcinoma
